Holliday junction resolvase complex
Escherichia coli K-12, Gene Ontology annotations

An endodeoxyribonuclease complex that resolves the 4-way DNA intermediates of a Holliday junction into two separate duplex DNA molecules. Can be branch-migration associated.

Identifier: GO:0048476
Synonyms: resolvasome
Parent terms: is a endodeoxyribonuclease complex
Aspect: cellular component
Evidence codes: IBA biological aspect of ancestor; IDA direct assay; IEA electronic annotation; IPI physical interaction

Genes annotated directly (7):
- xerC (site-specific tyrosine recombinase): part of, IDA PMID:10361305; IDA PMID:11114887; IDA PMID:7746851; IBA
- xerD (site-specific recombinase): part of, IDA PMID:10361305; IDA PMID:11114887; IDA PMID:7746851; IBA
- fimB (Type 1 fimbriae regulatory protein FimB): part of, IBA
- fimE (regulator for fimA): part of, IBA
- ruvA (Holliday junction branch migration complex subunit RuvA): part of, IDA PMID:9160752; IPI PMID:9637927; IEA
- ruvC (crossover junction endodeoxyribonuclease RuvC): part of, IDA PMID:9160752; IPI PMID:9637927; IEA
- ruvB (Holliday junction branch migration complex subunit RuvB): part of, IDA PMID:9160752; IPI PMID:9637927; IBA; IEA
